Organism: Xenopus tropicalis
Source: Alliance of Genome Resources disease annotations
Evidence codes: IEA electronic annotation

Associated genes (1):
- nfia (nuclear factor I/A): implicated via orthology, IEA based on NFIA (Hsa)

Disease: NFIA-related disorder
A syndrome that has material basis in heterozygous mutation in the NFIA gene on chromosome 1p31 and that is characterized by macrocephaly, seizures, developmental delay, dysmorphic features, ventriculomegaly, and hypotonia.
Identifier: DOID:0060409
Synonyms: brain malformations with or without urinary tract defects; BRMUTD; NFIA-RELATED CONDITION
Parent terms: is a autosomal dominant disease; is a chromosomal deletion syndrome; is a Nervous System Malformations; is a Urinary Tract Abnormalities
